Organism: Rattus norvegicus
Source: Rat Genome Database disease ontology annotations
Evidence codes: ISO sequence orthology

Genes annotated directly (13):
- Arid1a (AT-rich interaction domain 1A): ISO from ClinVar PMID:21163964
- Ctdnep1 (CTD nuclear envelope phosphatase 1): ISO from ClinVar PMID:22820256
- Ddx3x (DEAD-box helicase 3, X-linked): ISO from ClinVar PMID:22722829
- Fbxw7 (F-box and WD repeat domain containing 7): ISO from ClinVar PMID:24436047
- Gps2 (G protein pathway suppressor 2): ISO from ClinVar PMID:22820256
- Kbtbd4 (kelch repeat and BTB domain containing 4): ISO from ClinVar PMID:27993330
- Kdm6a (lysine demethylase 6A): ISO from ClinVar PMID:22722829
- Kmt2c (lysine methyltransferase 2C): ISO from ClinVar PMID:21163964
- Kmt2d (lysine methyltransferase 2D): ISO from ClinVar PMID:21163964
- Myc (MYC proto-oncogene, bHLH transcription factor): ISO from ClinVar PMID:21163964
- Nras (NRAS proto-oncogene, GTPase): ISO from ClinVar PMID:16434186
- Smarca4 (SWI/SNF related BAF chromatin remodeling complex subunit ATPase 4): ISO from ClinVar PMID:21163964
- Smarce1 (SWI/SNF related BAF chromatin remodeling complex subunit E1): ISO from ClinVar PMID:25741868

Disease: medulloblastoma non-WNT/non-SHH group 3
A medulloblastoma non-WNT/non-SHH that is characterized as a molecular subtype by absent TP53 mutations and MYC amplifications that may be present.
Identifier: DOID:0080707
Parent terms: is a medulloblastoma non-WNT/non-SHH
